Ammonia transport
Homo sapiens, Human Protein Atlas

Genes (4):
- HCN2 (hyperpolarization activated cyclic nucleotide gated potassium and sodium channel 2)
- RHAG (Rh associated glycoprotein)
- RHBG (Rh family B glycoprotein)
- RHCG (Rh family C glycoprotein)
